Transcription factor: ZNF155 (zinc finger protein 155)
Species: Homo sapiens
Database: ChEA3 tissue library, skin
Content: genes co-expressed with the factor in samples of this tissue

Co-expressed genes (300):
RP11-49I11.2, RP1-172N19.3, AC006328.1, AC012005.2, SDHCP1, CTB-20D2.1, RP11-641C17.3, RPS26P30, USP17L3, PNKD, MAST3, AC004980.10, ASNSP1, RP11-56P9.10, RP11-398A8.1, RP3-399J4.1, FAM86EP, AC000081.2, HSD17B6, SAP30BP, INTS12, COX7BP1, CTC-512J12.7, WASHC3, IGBP1P5,
OIT3, RP11-5A11.2, PMS2P4, AC004383.3, RP11-1042B17.4, MLN, ZNF816-ZNF321P, AGAP14P, RPL7AP65, HMOX2, RP11-841C19.1, PHB1P12, RPS2P24, PMF1-BGLAP, ZNF880, ASMT, RP11-345I18.4, VSTM5, PEX12, GNPDA1, RP11-234B24.6, PRKRA, ALAS1, RPL21P121, RP11-361A23.3,
MRPL22, CHCHD2P11, SLC25A51, FDPSP4, PDZD11, FTH1P1, NSMCE1, RP1-128O3.5, EMC3, GCSHP1, UBE2L6, IFITM3, MTRF1LP1, CFAP184, MDH1, ALG8, NBDY, EIF4A1P9, ACTL7A, CHMP4A, SLC25A51P1, LCMT1, APOBEC3C, PSME1, TAF9,
RP11-500M8.7, NDUFC2-KCTD14, TMEM258, NIF3L1, METTL18, APEX2, MRPS21P2, ATP4A, DAD1, NDUFA7, OTUB1, RAE1, C1GALT1C1, AC139712.1, NDUFB9, RP11-152C15.1, PAX4, RP11-466G12.2, SUB1P4, COX6A1, GNMT, SNU13, MLXIPL, NDUFS2, SELENOK,
PSENEN, PSMB6, ERCC3, TRAPPC2L, PSMB3, POLR3K, NUP37, RP11-64K7.1, VCF2, TMEM35B, SARS1, C14orf119, TMEM219, ZNF607, USP17L4, XXBAC-B33L19.15, TMEM179B, TMEM38A, MED8, SCB-64M4.1, TTC9B, RP3-391O22.1, AIMP2, CTD-2331H12.8, BNIP1,
NF1P7, ZNF341, THG1L, PTCD1, CTD-2207O23.12, SIRPB2, ZNF221, PSMA5, CUEDC2, DEFB122, SPA17, RSL24D1P3, FRG1, NUBP1, RPP21, APOL2, PSMB5, PSMB9, AC098828.3, TPI1, ATP5MF-PTCD1, ATP6V1G1P3, NFU1, COMMD9, SDF2,
GSTT1, POMP, TMEM244, RAB9A, AC024592.12, SDHAF2, RP11-266L9.3, EEF1B2P7, DPY30, PCGF1, MRPS18A, MRPL18, CTD-2207L17.1, EEF1AKMT1, FASTKD2, PTCHD3P3, NPPA, USP17L1, TOX4P1, C22orf15, SSR2, STT3A, SLC5A2, ERGIC3, HMGN2P13,
COX14, PWWP2AP1, ARL3, ORMDL2, RBM18, CNIH4, PGAP2, AC027612.6, SLC66A1LP, WDR83OS, SCNM1, CREB3, HAX1, AC090625.1, MT1M, TRBVA, OSTC, ALG5, DNAJC28, PTCD2, FAM86B1, TSSK3, SAP18, RP3-393P12.1, ENPP2,
TMEM53, COMMD1, PSME2, MPV17, NAP1L4P3, SMIM20, MRPL36, PPP1R7, MFAP2, BEX3, RP11-70F11.2, LACTB2, RP4-738P11.3, MSL3B, NOP10, C1orf53, SF3B5, PDHB, RP1-72A23.3, AAAS, SMIM26, NDUFAF2, MNAT1, ATPAF2, CIAO2B,
TMEM242, PRDX2, TSFM, GTF2F2P1, UQCC1, EDEM2, RP11-154D3.1, MRPS10, TRIM21, EIF3I, RNASEK, PRR13, TMBIM6, PDIA5, MEA1, TPI1P1, UBL7, CHCHD4P5, NDUFA9, POLR1C, EXOSC1, SVBP, YWHAZP7, KGD4, POLR1H,
LAMTOR2, ATP5F1AP3, ZNF2, ROMO1, HMGCL, RP11-762I7.5, ACTG1P11, ACTG1P2, SMN1, UQCC2, MED27, RP11-750I4.2, CDC123, MCRS1, HDDC3, DRG1, EIF6, ISCA2, RP11-12M9.4, ERAL1, RP4-725G10.3, GNG5, DYRK4, LSM1, ESD,
LITAF, LAMTOR1, KHDC1, RP13-585F24.1, DGUOK, PPP2R3C, BUD31, NDUFAF3, GUSBP6, RP11-30B1.1, ZNF610, KB-1027C11.4, MORN4, RNF7, RP11-115A14.1, OXSM, PPIE, BCAP31, RPS19, RP11-75A9.1, NUDT5, ACTG1P23, RAET1G, CTD-2073O6.1, PSMB1
